Organism: Macaca mulatta
Source: Gene Ontology annotations
Aspect: biological process
Evidence codes: IEA electronic annotation

Genes annotated directly (3):
- SLC29A2 (solute carrier family 29 member 2): involved in, IEA
- SLC29A4 (solute carrier family 29 member 4): involved in, IEA
- SLC29A3 (solute carrier family 29 member 3): involved in, IEA

Further genes annotated to more specific terms (5):
- SLC28A1 (solute carrier family 28 member 1)
- SLC28A2 (solute carrier family 28 member 2)
- SLC29A1 (solute carrier family 29 member 1)
- HSP90AB1 (heat shock protein 90 alpha family class B member 1)
- SLC28A3 (solute carrier family 28 member 3)

GO term: nucleoside transport
The directed movement of a nucleoside, a nucleobase linked to either beta-D-ribofuranose (ribonucleoside) or 2-deoxy-beta-D-ribofuranose, (a deoxyribonucleotide), into, out of or within a cell, or between cells, by means of some agent such as a transporter or pore.
Identifier: GO:0015858
Parent terms: is a nucleobase-containing compound transport; is a carbohydrate derivative transport
Child terms with annotated genes: pyrimidine nucleoside transport (7); adenosine transport (4); inosine transport (3); nucleoside transmembrane transport (8)
